Organism: Homo sapiens
Source: Enrichr library BioPlex 2017
Set type: proteins that physically interact with the named protein or belong to its complex
Resource: http://bioplex.hms.harvard.edu/

Genes (22):
- ADAMTS12 (ADAM metallopeptidase with thrombospondin type 1 motif 12)
- ALDH3B1 (aldehyde dehydrogenase 3 family member B1)
- CCL22 (C-C motif chemokine ligand 22)
- CER1 (cerberus 1, DAN family BMP antagonist)
- CERKL (CERK like autophagy regulator)
- CHST10 (carbohydrate sulfotransferase 10)
- FBXL14 (F-box and leucine rich repeat protein 14)
- GATD1 (glutamine amidotransferase class 1 domain containing 1)
- GDF3 (growth differentiation factor 3)
- HAO2 (hydroxyacid oxidase 2)
- HIP1R (huntingtin interacting protein 1 related)
- INPPL1 (inositol polyphosphate phosphatase like 1)
- INSL6 (insulin like 6)
- MTERF2 (mitochondrial transcription termination factor 2)
- PPM1B (protein phosphatase, Mg2+/Mn2+ dependent 1B)
- PRSS22 (serine protease 22)
- QARS
- RNASE13 (ribonuclease A family member 13 (inactive))
- RTEL1 (regulator of telomere elongation helicase 1)
- TECPR2 (tectonin beta-propeller repeat containing 2)
- UBE3D (ubiquitin protein ligase E3D)
- ZDHHC11 (zDHHC palmitoyltransferase 11)

Gene list: PPM1A
